Reissner's fiber
Danio rerio, Alliance of Genome Resources curated wild-type expression

Thread-like fibrous aggregation of secreted molecules extending from the subcommissural organ (SCO) through the ventricular system and central canal to the end of the spinal cord.

Identifier: ZFA:0005906
Parent terms: is a anatomical entity; is a portion of tissue; part of central canal
Aspect: zebrafish anatomy

Genes expressed here (2):
- spon1a (spondin 1a): (Larval:Day 5, RNA in situ) PMID:36250278
- sspo (SCO-spondin): (Hatching:Long-pec, immunohistochemistry) PMID:32386528; (Larval:Days 21-29, immunohistochemistry) PMID:32386528
